Organism: Mus musculus
Source: miEAA, miRBase Seed family mature

microRNAs (1):
- mmu-miR-3966

microRNA set: GCUGCCA
